# ZNF223 (zinc finger protein 223)

Organism: Homo sapiens
Source: ChEA3 tissue library, adipose
Content: genes co-expressed with the factor in samples of this tissue

Co-expressed genes (300):
ZNF30, ZNF222, TMEM59, ZMAT2, ZNF502, NAE1, FSAF1, ZFP69, ZNF823, MAT2B, ZBTB49, IMPACT, ZNF461, AIMP1, ZNF18, SDCBP, OVGP1, CCDC47, THUMPD2, LRRC23, SLC35D2, MTM1, UBLCP1, ZHX1-C8orf76, TSLIG2,
SAAL1, MAGOH, INTS14, ELL3, FUBP3, GTF3C6, NSL1, SLC25A12, NAA50, PSME1, LIN9, S100A6, SHLD1, ZFP1, CANX, RP11-1365D11.1, ZNF143, TRIT1, ARPC4-TTLL3, ZCWPW1, CATSPER3, TCFL5, EPX, PHOSPHO2, CCDC112,
NSMCE1, LYLDT1, DCAF6, SLC35A1, ZNF227, MIER1, DHX40P1, PRIMPOL, BBS4, MBIP, ZNF833P, CUTC, TRPC3, RHOA, RBM11, ALKBH8, MTCP1, ZNF34, NUDT12, PIWIL4, HSF2BP, ABCB7, USP39, PLRG1, YWHABP2,
TRAIP, ZNF530, MPHOSPH6, NSMCE2, WASHC3, RWDD3, AC002985.3, RP5-874C20.8, BCCIP, RNF183, RP3-369A17.6, ZNF569, TOR1AIP1, CCDC25, RIBC1, RP11-169K16.8, MPO, VPS45, CTD-2026G22.1, C6orf118, WFDC9, RPS16, PMF1-BGLAP, RP11-793H13.10, IFT74,
ASB9, NT5C3AP1, MAEL, TCN1, KRT17P5, SPEM1, GMDS, PYDC1, CRYZ, BECN1, RAP1A, ZIM2, TBATA, ALKBH3, VPS26A, MROH2B, TRMT1L, UMAD1, RALB, DDX23, APOBEC3H, CTNNBL1, PRRG2, PPP1R8, RAD17,
DHX40, PARN, SNRPD2, DNAAF11, LIPT2, CETN3, ATP6AP2, FCN3, AC074141.1, RHOC, CHURC1-FNTB, GOLGA5, TRAPPC13, TRMT61B, PKIG, VASP, PRUNE1, RPL28, IFT46, DYNC1I1, C8G, TSKS, HTATIP2, PSMC3IP, CPSF4L,
ZNF420, SLC10A7, CEP44, TPRKB, ART5, C11orf52, CCNB1IP1, VBP1, MBD4, MTMR14, ZNF670, CFAP61, NHEJ1, RBM34, ATG4A, AIRIM, ING3, VWA2, ZNF45, ZNF622, LZTFL1, HELQ, PBDC1, LOC102724594, ANGPTL5,
LAMTOR2, RASAL1, TATDN3, KLHL12, PDRG1, GYPA, CREB3L4, ZNF846, ZFP37, GAL3ST1, CMTR1, FAM114A2, GABRD, TMEM219, AQP7P3, ARMCX1, REEP3, SH2D2A, NLRP6, RCBTB1, SLC25A17, INMT-MINDY4, EIF1, INTS9, TMBIM6,
KIF17, ADAMDEC1, TMEM87A, METTL4, LRRC34, DDX47, NIF3L1, GFRA3, NAP1L1, VRK1, CXCL13, PABIR2, UBA3, SAE1, KDM1B, TNNT3, E2F6, ARFIP1, UROD, YBX3, RPGR, SCFD1, TMIGD3, AC068533.7, TRA2A,
RP11-343C2.11, DCTN2, LRIF1, RBAK-RBAKDN, ING4, PRRG1, QNG1, CAMLG, PHF7, PPP1R36, SELENOS, PTPN5, MACO1, ABLIM2, ALDH3A1, AC008074.1, SCML1, SH2D4B, BIVM, NUP133, LBR, TM9SF3, GDAP1, ZSWIM5, MTCL3,
C1orf54, OPTN, DYRK4, RMP64, PRPF4, MRPL47, RSPO2, GNPAT, B3GALNT1, STX18, TLE6, DPH7, SPMIP6, CCNP, SAXO4, LETMD1, RCBTB2, CBR4, TDRKH, ZNF182, POT1, ZNF146, UBE2F, EIF2B3, DRP2,
RAB2A, AC002310.11, DNAJA2, CCDC62, SLC8A3, S100A2, TRIM34, DDX24, BBS7, SSRP1, ELMOD2, KRABD1, TRIQK, MYNN, UFSP2, YWHAB, IGLV8-61, LYPLAL1, MRPS22, ZNF852, MSANTD3-TMEFF1, GORASP2, CCDC15, UTP15, CFAP57
